Gene list: p47
Species: Homo sapiens
Database: Harmonizome dataset GeneRIF Biological Term Annotations
Set type: biological term
Association: gene-biological term associations from literature-supported statements describing functions of genes
Measurement: association by literature curation

Genes (12):
- BDNF (brain derived neurotrophic factor)
- CHUK (component of inhibitor of nuclear factor kappa B kinase complex)
- CTSL (cathepsin L)
- IKBKG (inhibitor of nuclear factor kappa B kinase regulatory subunit gamma)
- NAMPT (nicotinamide phosphoribosyltransferase)
- NCF1 (neutrophil cytosolic factor 1)
- NCF4 (neutrophil cytosolic factor 4)
- NOX1 (NADPH oxidase 1)
- NSFL1C (NSFL1 cofactor)
- NTRK2 (neurotrophic receptor tyrosine kinase 2)
- UBXN6 (UBX domain protein 6)
- VCP (valosin containing protein)
